Organism: Homo sapiens
Source: Harmonizome dataset NURSA Protein-Protein Interactions
Set type: interacting protein
Association: protein-protein associations by co-occurrence of proteins in complexes recovered using IP-MS
Measurement: protein complex by immuno-precipitation followed by mass spectrometry

Genes (7):
PKP1, MVP, MRTFB, MRTFA, FABP5, ARG1, RAB7A

Set: CDSN
corneodesmosin. This gene encodes a protein found in corneodesmosomes, which localize to human epidermis and other cornified squamous epithelia. The encoded protein undergoes a series of cleavages during corneocyte maturation. This gene is highly polymorphic in human populations, and variation has been associated with skin diseases such as psoriasis, hypotrichosis and peeling skin syndrome. The gene is located in the major histocompatibility complex (MHC) class I region on chromosome 6. [provided by RefSeq, Dec 2014] (NCBI Entrez Gene Database, 1041)
Link: http://www.ncbi.nlm.nih.gov/gene/1041
